Organism: Homo sapiens
Source: Harmonizome dataset GO Biological Process Annotations 2023
Set type: biological process
Association: gene-biological process associations from curated gene annotations
Measurement: association by literature curation

Genes (40):
RPTOR APOA4 KAT2B INS MTOR KAT5 SLC27A1 CREBL2 ELOVL5 PPARA SIRT2 SIRT4 MFSD2A MLST8 HSD17B13 LDLR LPGAT1 CTDNEP1 AKT1 SLC45A3 NR1H3 CGA PLIN5 GPLD1 CHP1
APOC2 MLXIPL NR1H2 CNEP1R1 MID1IP1 SCARB1 SREBF1 APOE FABP3 APOA5 ZBTB20 FSHB CREB1 PCK1 SORBS1

Gene set: positive regulation of lipid biosynthetic process
Any process that activates or increases the frequency, rate or extent of the chemical reactions and pathways resulting in the formation of lipids. (Gene Ontology, GO_0046889)
Link: http://amigo.geneontology.org/amigo/term/GO_0046889
